GO term: walking behavior
Species: Rattus norvegicus
Database: Gene Ontology annotations
Description: The behavior of an organism relating to the progression of that organism along the ground by the process of lifting and setting down each leg.
Identifier: GO:0090659
Parent terms: is a locomotory behavior
Child terms with annotated genes: adult walking behavior (49)
Aspect: biological process
Evidence codes: ISO sequence orthology

Genes annotated directly (1):
- Cntnap2 (contactin associated protein 2): involved in, ISO

Genes annotated directly: acts upstream of or within, ISO (12):
Atp1a3, Borcs7, Cwh43, Dmd, Elp6, Fbxo41, Large1, Minar2, Psap, Rnf170, Spg11, Zfp212

Further genes annotated to more specific terms (48):
- Kcnj10 (potassium inwardly-rectifying channel, subfamily J, member 10)
- Npc1 (NPC intracellular cholesterol transporter 1)
- Klhl1 (kelch-like family member 1)
- Hipk2 (homeodomain interacting protein kinase 2)
- Gbx1 (gastrulation brain homeobox 1)
- Kcnma1 (potassium calcium-activated channel subfamily M alpha 1)
- Cacna1a (calcium voltage-gated channel subunit alpha1 A)
- Efnb3 (ephrin B3)
- Zic1 (Zic family zinc finger 1)
- Cacna1c (calcium voltage-gated channel subunit alpha1 C)
- Abl2 (ABL proto-oncogene 2, non-receptor tyrosine kinase)
- Trh (thyrotropin releasing hormone)
- Glrb (glycine receptor, beta)
- Cln8 (CLN8, transmembrane ER and ERGIC protein)
- Pcdh15 (protocadherin related 15)
- Chd7 (chromodomain helicase DNA binding protein 7)
- Drd2 (dopamine receptor D2)
- Ndufs4 (NADH:ubiquinone oxidoreductase subunit S4)
- Cend1 (cell cycle exit and neuronal differentiation 1)
- Pmp22 (peripheral myelin protein 22)
- Uchl3 (ubiquitin C-terminal hydrolase L3)
- Ctns (cystinosin, lysosomal cystine transporter)
- Hexa (hexosaminidase subunit alpha)
- Cacnb4 (calcium voltage-gated channel auxiliary subunit beta 4)
- Fkrp (fukutin related protein)
- Abhd12 (abhydrolase domain containing 12, lysophospholipase)
- Idua (alpha-L-iduronidase)
- Drd1 (dopamine receptor D1)
- Fxn (frataxin)
- Scn1a (sodium voltage-gated channel alpha subunit 1)
- Epha4 (Eph receptor A4)
- Arrb2 (arrestin, beta 2)
- Agtpbp1 (ATP/GTP binding carboxypeptidase 1)
- Cntn2 (contactin 2)
- Chat (choline O-acetyltransferase)
- Oxr1 (oxidation resistance 1)
- Ulk4 (unc-51 like kinase 4)
- Sptbn4 (spectrin, beta, non-erythrocytic 4)
- Dmrt3 (doublesex and mab-3 related transcription factor 3)
- Dab1 (DAB adaptor protein 1)
- Enpp1 (ectonucleotide pyrophosphatase/phosphodiesterase 1)
- Htra2 (HtrA serine peptidase 2)
- Glra1 (glycine receptor, alpha 1)
- Mapt (microtubule-associated protein tau)
- Scn8a (sodium voltage-gated channel alpha subunit 8)
- Atg7 (autophagy related 7)
- Zmpste24 (zinc metallopeptidase STE24)
- Uchl1 (ubiquitin C-terminal hydrolase L1)
